Organism: Rattus norvegicus
Source: Alliance of Genome Resources disease annotations
Evidence codes: IEA electronic annotation

Associated genes (1):
- Dram2 (DNA damage regulated autophagy modulator 2): implicated via orthology, IEA based on DRAM2 (Hsa), Dram2 (Mmu)

Disease: cone-rod dystrophy 21
A cone-rod dystrophy that has material basis in homozygous or compound heterozygous mutation in the DRAM2 gene on chromosome 1p13.
Identifier: DOID:0081447
Synonyms: CORD21; DRAM2-RELATED DISORDER
Parent terms: is a cone-rod dystrophy; is a autosomal recessive disease
